Organism: Homo sapiens
Source: Harmonizome dataset GO Biological Process Annotations 2015
Set type: biological process

Genes (10):
SLC6A5, KCNJ10, SLC11A1, CLN8, SLC1A2, SLC17A7, SLC1A1, HTT, SLC7A2, SLC1A3

Gene set: l-amino acid import
The directed movement of L-enantiomer amino acids into a cell or organelle. (Gene Ontology, GO_0043092)
Link: http://amigo.geneontology.org/amigo/term/GO:0043092
